KDR (kinase insert domain receptor)
Homo sapiens, KEA3, NetworKIN library

Content: substrates predicted by NetworKIN

Predicted substrates (74):
ANGPT1, ANGPT2, ARNT, BDNF, BMX, CAV1, CBL, CBLB, CBLC, CD34, CDC42, CDH5, CRK, CSF2RB, CTNNB1, DNM2, EFNB2, EGF, EPAS1, EPN1, EPN2, EPN3, EPS15, FES, FLT1,
FRS2, FYN, GATA1, GRB10, GRB2, HSP90AA1, IQGAP1, ITGA1, ITGAV, ITGB3, KDR, KL, MAPK11, MTOR, MYOF, NCK1, NOS3, NRP1, PDGFD, PIK3CA, PIK3CB, PIK3CD, PIK3CG, PIK3R1, PIK3R2,
PIK3R3, PKD1, PLCG2, PROM1, PTK2B, PXN, SEMA3A, SETD2, SH2D2A, SH3GL1, SH3GL2, SH3GLB2, SHB, SHC2, SHC3, SHC4, SMURF1, SOS1, SRC, STAT3, TAL1, TIMP3, TRAF6, YES1
